DNA damage tolerance
Xenopus laevis, Gene Ontology annotations

A process that promotes the bypass of single-stranded DNA lesions encountered by DNA polymerases during DNA replication, thereby preventing replication fork stalling and allowing completion of DNA replication without removing the damage.

Identifier: GO:0006301
Synonyms: postreplication DNA repair; postreplication repair
Parent terms: is a DNA metabolic process; is a DNA damage response; part of DNA replication
Child terms with annotated genes: translesion synthesis (10)
Aspect: biological process
Evidence codes: IEA electronic annotation

Genes annotated directly (1):
- polh.S (polymerase (DNA directed), eta S homeolog): acts upstream of or within, IEA

Further genes annotated to more specific terms (10):
dtl.L dtl.S pclaf.S pcna.S primpol.L rev1.L rev1.S rev3l.L rev3l.S vcp.S
